# carbohydrate metabolic process

Organism: Escherichia coli K-12
Source: Gene Ontology annotations
Aspect: biological process
Evidence codes: IBA biological aspect of ancestor; IDA direct assay; IEA electronic annotation; IMP mutant phenotype; ISS sequence or structural similarity

The chemical reactions and pathways involving carbohydrates, any of a group of organic compounds based of the general formula Cx(H2O)y.

Genes annotated directly (3):
- alsE (D-allulose-6-phosphate 3-epimerase): involved in, IDA PMID:18700786; IEA; IBA
- galE (UDP-glucose 4-epimerase): acts upstream of or within, IMP PMID:7025059
- ycjU (beta-phosphoglucomutase): involved in, IEA; ISS

Genes annotated directly: involved in, IEA (97):
agaI, amyA, araB, arnD, ascB, bcsZ, bglA, bglB, bglX, chbF, chbG, chiA, cpsG, dgoT, ebgA, fbaA, fbp, fruK, fsaA, fsaB, fucK, galM, garP, gatY, gatZ,
glgB, glgP, glgX, glmM, glmS, glpK, gmhA, gmhB, gntK, gph, gpsA, gudP, gutQ, hldE, idnK, kbaY, kbaZ, kdsD, lacZ, lsrK, lyxK, malP, malQ, malS, malZ,
manA, melA, mngB, murG, nagB, nagZ, nanA, nanE, nanK, opgD, opgG, pfkB, pflB, pgaB, pgl, prkB, pxpA, rfaD, rhaB, rpiB, sgbU, talA, talB, tdcE, treA,
treC, treF, uidA, ulaE, xylA, xylB, yadE, yagH, ycjM, ydjI, yeaD, ygcE, ygeQ, ygjK, yibQ, yicI, yieK, yieL, yihQ, yihR, yihS, yphB

Genes annotated directly: involved in, IBA (4):
gpmM, yqaB, hxpA, prpC

Genes annotated directly: involved in, IEA; IBA (4):
pgm, ycjT, rpe, sgcE

Further genes annotated to more specific terms (215):
fucA, uxaC, eptC, lpxK, waaC, rfbA, ppc, fucO, ppsA, rfbC, waaF, arnB, wcaI, glpA, dhaL, galR, uxaB, nfrB, arnC, waaB, pgk, glcB, kdsB, wzyE, rpiA,
wecB, hyfG, kduI, yidK, ydjH, yggF, opgB, hycC, aceK, sgbH, aldA, gudX, glpC, wecF, yihV, ugd, treR, ttdA, hyfF, wbbI, fucI, rhmD, arnF, agp, pfkA,
hycG, wcaB, wbbJ, opgH, yjbE, wzxC, mepK, xylG, wecA, pykA, idnD, rffH, glgA, yhjR, yjbF, dgoD, rfbX, mdh, rbsK, wcaC, uxaA, glpD, araD, galU, aceA,
arnT, waaG, wcaD, gpmA, gcd, garD, glf, waaP, idnO, rffG, wecE, eno, cpsB, galK, ulaF, srlD, galT, ygcP, mtlD, yfdG, yedP, galF, lldD, ygbL, rhaD,
wcaE, sdaA, hybA, hycD, sdaB, wzzE, dgoA, arnA, lpxM, kdgK, lgoD, glgC, waaS, wcaL, kduD, maeA, uxuB, ulaG, wecC, xylH, rhaA, rffC, rhaS, glpB, lpxT,
ttdB, pgi, hyfB, waaO, lpxA, wbbK, waaU, idnT, gatD, aceB, gldA, kdsA, hyfE, yjbH, acnB, hycB, hyfD, ytjC, kdsC, garK, araC, rffM, pck, waaL, gapA,
yjbG, wzxE, alsK, fucU, yegX, ycfT, rbsD, bcsC, wcaF, otsB, waaQ, otsA, malT, lpxL, araA, edd, hycE, glk, epd, dhaK, dhaM, deoC, tdcG, mepM, waaJ,
dcuD, rhaR, glpX, sgbE, bcsA, fdhF, garL, mepS, wzzB, hyfC, lpxP, wcaA, dgoK, zwf, waaA, rhaM, wcaK, tpiA, ydfI, pykF, rfbD, rfbB, waaZ, wcaM, yeiQ,
opgE, gudD, acnA, rspA, wecH, opgC, garR, arnE, mepH, yhbX, ulaD, xylF, hycF, waaY, eptA

Identifier: GO:0005975
Synonyms: carbohydrate metabolism
Parent terms: is a primary metabolic process
Child terms with annotated genes: polysaccharide metabolic process (109); monosaccharide metabolic process (100); hexitol metabolic process (8); glycerol metabolic process (14); glyoxylate cycle (6); oligosaccharide metabolic process (40); carbohydrate biosynthetic process (119); carbohydrate catabolic process (131); D-gluconate metabolic process (1); galactarate metabolic process (6); D-glucarate metabolic process (7); carbohydrate phosphorylation (8); mannosylglycerate metabolic process (1); tartrate metabolic process (2)
